Organism: Homo sapiens
Source: miEAA, NPInter mature

microRNAs (73):
- hsa-miR-331-3p
- hsa-miR-28-3p
- hsa-miR-497-3p
- hsa-miR-874-3p
- hsa-miR-708-3p
- hsa-miR-423-5p
- hsa-miR-506-3p
- hsa-miR-31-5p
- hsa-miR-346
- hsa-miR-195-3p
- hsa-miR-136-3p
- hsa-miR-187-3p
- hsa-miR-20b-3p
- hsa-miR-744-3p
- hsa-miR-328-3p
- hsa-miR-138-2-3p
- hsa-miR-452-3p
- hsa-miR-490-3p
- hsa-miR-27b-3p
- hsa-miR-339-5p
- hsa-miR-330-3p
- hsa-miR-6504-3p
- hsa-miR-149-3p
- hsa-miR-199a-5p
- hsa-miR-152-3p
- hsa-miR-342-3p
- hsa-miR-96-5p
- hsa-miR-6884-5p
- hsa-miR-186-3p
- hsa-miR-326
- hsa-miR-338-3p
- hsa-miR-424-5p
- hsa-miR-147b-3p
- hsa-miR-1249-3p
- hsa-miR-200c-3p
- hsa-miR-18b-5p
- hsa-miR-1306-3p
- hsa-miR-16-1-3p
- hsa-miR-18a-3p
- hsa-miR-224-5p
- hsa-miR-892c-3p
- hsa-miR-668-3p
- hsa-miR-532-3p
- hsa-miR-15b-5p
- hsa-miR-193b-3p
- hsa-miR-520f-3p
- hsa-miR-665
- hsa-miR-25-3p
- hsa-miR-135b-5p
- hsa-miR-217-5p
- hsa-miR-23c
- hsa-miR-214-5p
- hsa-miR-182-3p
- hsa-miR-329-3p
- hsa-miR-3184-3p
- hsa-miR-503-3p
- hsa-miR-485-3p
- hsa-miR-4458
- hsa-miR-3139
- hsa-miR-103a-2-5p
- hsa-miR-1197
- hsa-miR-377-3p
- hsa-miR-3064-3p
- hsa-miR-199b-5p
- hsa-miR-4676-3p
- hsa-miR-370-3p
- hsa-miR-296-3p
- hsa-miR-106a-3p
- hsa-miR-92b-3p
- hsa-miR-362-5p
- hsa-miR-1271-3p
- hsa-miR-200b-5p
- hsa-miR-367-3p

microRNA set: SNHG7
